GO term: positive regulation of antimicrobial peptide production
Species: Homo sapiens
Database: Gene Ontology annotations
Description: Any process that activates or increases the frequency, rate, or extent of antimicrobial peptide production.
Identifier: GO:0002225
Synonyms: antimicrobial peptide induction; up regulation of antimicrobial peptide production; up-regulation of antimicrobial peptide production; upregulation of antimicrobial peptide production
Parent terms: is a positive regulation of production of molecular mediator of immune response; is a positive regulation of antimicrobial humoral response; is a regulation of antimicrobial peptide production
Regulates: positively regulates antimicrobial peptide production
Child terms with annotated genes: positive regulation of antibacterial peptide production (2)
Aspect: biological process
Evidence codes: IEA electronic annotation

Genes annotated directly (2):
- IL17A (interleukin 17A): involved in, IEA
- IL17F (interleukin 17F): involved in, IEA

Further genes annotated to more specific terms (2):
KLK3, PGC
